# lateral entorhinal cortex

Organism: Homo sapiens
Source: Harmonizome dataset TISSUES Text-mining Tissue Protein Expression Evidence Scores
Set type: tissue
Association: protein-tissue associations from automated text-mining of biomedical literature
Measurement: association by text-mining

The entorhinal cortex (EC) is an important memory center in the brain. In rodents, the EC is located at the caudal end of the temporal lobe. In primates it is located at the rostral end of the temporal lobe and stretches dorsolaterally. It is usually divided into medial and lateral regions with three bands with distinct properties and connectivity running perpendicular across the whole area. (BRENDA Tissue and Enzyme Source Ontology, BTO_0004347)

Genes (38):
- NAA10 (N-alpha-acetyltransferase 10, NatA catalytic subunit)
- NPSR1 (neuropeptide S receptor 1)
- LMO3 (LIM domain only 3)
- RBPJL (recombination signal binding protein for immunoglobulin kappa J region like)
- LHX5 (LIM homeobox 5)
- FOS (Fos proto-oncogene, AP-1 transcription factor subunit)
- PVALB (parvalbumin)
- TECTA (tectorin alpha)
- AHI1 (Abelson helper integration site 1)
- RD3 (RD3 regulator of GUCY2D)
- LHX9 (LIM homeobox 9)
- TMEM245 (transmembrane protein 245)
- NAGLU (N-acetyl-alpha-glucosaminidase)
- RELN (reelin)
- CA1 (carbonic anhydrase 1)
- CALB2 (calbindin 2)
- LHX2 (LIM homeobox 2)
- KLK15 (kallikrein related peptidase 15)
- CALB1 (calbindin 1)
- MAP1B (microtubule associated protein 1B)
- PORCN (porcupine O-acyltransferase)
- CYLD (CYLD lysine 63 deubiquitinase)
- CA3 (carbonic anhydrase 3)
- RBPJ (recombination signal binding protein for immunoglobulin kappa J region)
- GRM2 (glutamate metabotropic receptor 2)
- NPS (neuropeptide S)
- PTN (pleiotrophin)
- ACHE (acetylcholinesterase (Yt blood group))
- RICTOR (RPTOR independent companion of MTOR complex 2)
- RPS6 (ribosomal protein S6)
- SDF4 (stromal cell derived factor 4)
- GRIN2B (glutamate ionotropic receptor NMDA type subunit 2B)
- CHAT (choline O-acetyltransferase)
- GAD1 (glutamate decarboxylase 1)
- GRM1 (glutamate metabotropic receptor 1)
- TNFSF13B (TNF superfamily member 13b)
- HCRT (hypocretin neuropeptide precursor)
- DCX (doublecortin)
